# 630 genes downregulated by cystine and theanine in IAV-infected mouse spleen

Organism: Mus musculus
Source: Enrichr library COVID-19 Related Gene Sets 2021
Set type: gene sets from coronavirus studies: infection signatures, host interactors and screen hits
Resource: https://maayanlab.cloud/covid19/

Genes (504):
Abhd16a, Ackr3, Acot9, Actg2, Actn1, Actr2, Acvrl1, Adcy7, Adgre1, Adsl, Aebp2, Ahnak, Akap12, Akap8, Akt1, Aldoa, Angptl2, Ankrd2, Anxa5, Ap3b1, Apbb3, Apobec1, Apoc1, Aqr, Arcn1,
Arf3, Arfgap3, Arhgef1, Arhgef2, Arhgef3, Arid1a, Arl6ip5, Atad2b, Atp2a3, Atp2c1, Atp6v0a2, Atp6v1b2, B2m, B4galnt1, B4galt1, Bad, Bgn, Bin1, Blk, Blnk, Btbd1, Bud31, C4a, Cadm1, Capza2,
Casp3, Cbfb, Ccdc186, Ccl19, Ccl5, Ccng2, Ccni, Cct3, Cd2, Cd27, Cd3e, Cd48, Cd52, Cd55, Cd6, Cd7, Cd72, Cd79b, Cd83, Cdh1, Cdk4, Cela1, Cela2a, Cetn2, Cfp,
Chd7, Chfr, Chtf8, Chtop, Chuk, Cib1, Cirbp, Clcn4, Clcn5, Clic4, Clk2, Cltb, Cmtr2, Cnbp, Coch, Col1a2, Col6a2, Cops7a, Cops7b, Cr1l, Crebbp, Csf1, Cst3, Ctdp1, Ctps2,
Ctr9, Cwc22, Cxcl12, Cxcl9, Cxcr3, Cxcr4, Cxxc1, Cybb, Cytip, Dag1, Dbp, Dcaf12, Ddit4, Ddx17, Ddx5, Ddx51, Dgka, Dguok, Diaph1, Dip2b, Dap3, Dll1, Dnaja1, Dnajc15, Dnm1,
Dolpp1, Dpf2, Dpm2, Dxo, Dyrk1a, Ebf1, Efna3, Ehmt2, Eif3m, Eif4a2, Eif4g1, Eif4g3, Elf1, Emc6, Entpd4, Epc1, Epn2, Eps15, Ercc2, Esyt1, Ets1, Evi2a, Ext2, F2r, Fam32a,
Fancd2os, Fbn1, Fbxw4, Fcrla, Fermt3, Fignl1, Fkbp8, Foxp1, Frmd8, Fryl, Fto, Fubp1, G3bp1, Gas6, Gbp3, Gbp7, Gcdh, Rgs16, Gdf10, Gfer, Gimap1, Gltp, Gna13, Gnai2, Gng12,
Gnl1, Gns, Golga3, Golga5, Gosr2, Gpcpd1, Gprasp1, Gpx1, Grb2, Gsto1, Gtf3a, Hdac5, Hgs, Hltf, Hnrnpdl, Hnrnph3, Hnrnpk, Cpd, Hps1, Htra2, Id2, Ide, Ifit2, Ifitm3, Igf1,
Igfbp3, Igfbp5, Igsf8, Il10rb, Il1r2, Il27ra, Il7r, Immt, Inpp5b, Inppl1, Irf5, Irf8, Islr, Ist1, Itch, Itgav, Itgb5, Itgb7, Itpk1, Itpr1, Itpr2, Kcnab2, Kctd12, Kdelr2, Klc1,
Klc4, Klf13, Klf4, Klf6, Klf9, Klhl21, Klk1, Klrd1, Laptm4a, Lck, Lef1, Lifr, Lmbr1l, Lmf1, Lpl, Lrp1, Lsp1, Ltbp4, Ltk, Lypla1, Lyrm2, Macf1, Map3k1, Map3k3, Map4k4,
Mapk1, Mark2, Mdm2, Mdm4, Mef2d, Mfhas1, Mgat1, Mogs, Ms4a1, Mtpn, Mvp, Mx1, Mx2, Mycbp2, Myd88, Myh9, Myo6, Mypop, N4bp1, Ncf4, Ncoa3, Ndfip1, Nelfa, Nfib, Nfkbiz,
Nnt, Nr1d1, Nr1d2, Nr5a1, Nrbp1, Nudt14, Nudt16l1, Nup107, Ociad1, Osbpl5, P2rx1, Pacsin1, Pag1, Parm1, Pawr, Pbx2, Pcid2, Pcyt2, Pdcd2l, Pdcd4, Pdgfra, Pdgfrb, Pdlim4, Pdxk, Pex14,
Pgam1, Pgm2, Phlda3, Pigr, Pik3c3, Pim3, Pip4k2c, Pisd, Pkdcc, Pkm, Plcb1, Plcg2, Plekho1, Plrg1, Plxna3, Plxnb2, Polm, Polr2j, Polrmt, Pom121, Pou2f1, Pou6f1, Ppp2cb, Ppp3cc, Prkcb,
Prkcd, Prkcq, Prkcsh, Prkdc, Prpf8, Prrc1, Psmb10, Pstpip1, Ptcd2, Ptch1, Ptk2b, Ptpre, Rab11fip5, Rab33b, Rabgap1l, Rad23b, Ralb, Ramp2, Rasgrp2, Rassf2, Rbbp6, Rbm39, Rbpms, Rcn1, Reck,
Relb, Renbp, Rgl2, Rgs14, Rgs19, Rgs3, Rhoc, Rhoq, Rin2, Rnf10, Rnf167, Rnf2, Rnh1, Rogdi, Rora, Rpn2, Rps10, Rps12, Rps27, Rrad, Rrbp1, Rrp9, S100a14, Samhd1, Scamp2,
Scn1b, Sec11c, Sec16a, Sec24c, Sec61a1, Sell, Sema4a, Serp1, Sfmbt2, Sgk1, Shkbp1, Sipa1, Sirpa, Skic2, Slc12a4, Slc23a3, Slc25a25, Slc25a28, Slc25a53, Slc30a5, Slc35b2, Slc39a7, Slc44a4, Slc4a7, Lat2,
Smad4, Smarca2, Smg5, Smim14, Snrk, Snx2, Son, Sox18, Spata6, Spats2, Spcs2, Spg21, Spib, Spice1, Spin1, Sprtn, Sptssa, Srpk2, St6gal1, St8sia4, Stim1, Strn, Stx7, Stxbp3, Sugt1,
Tapbp, Tbk1, Tbl3, Tcf12, Tcf7, Tex261, Timm17a, Timp2, Tln1, Tlr6, Tm9sf3, Tmed9, Tmem205, Tmem222, Tmem265, Tmem38b, Tmod3, Tnfaip8l1, Tnfrsf18, Tnfrsf1b, Tnrc6a, Tnxb, Tollip, Top2b, Tor3a,
Lcp1, Tpgs2, Tpst1, Traf3, Trim21, Trim27, Tsc2, Tspan9, Ttc39b, Tuba4a, Txk, Txndc16, Txndc5, Txnip, Uba1, Ubap2l, Ubd, Ube2g1, Ube2m, Ubl3, Ubtf, Unc119b, Unc45a, Upf3b, Upk3b,
Uqcc3, Usf1, Usp24, Usp3, Usp9x, Vav1, Vcam1, Vps37b, Vps4b, Vps53, Wbp11, Wsb1, Wwp2, Xbp1, Yipf3, Ythdf1, Ythdf3, Ywhaz, Zap70, Zcchc7, Zfp1, Zfp36l1, Zfx, Zmat3, Zmiz2,
Zmym4, Zmynd11, Zscan26, Zswim1
